Experiment (factor, PMID, method, cell type, species): PPARG 20176806 CHIPSEQ THIOMACROPHAGE MOUSE
Species: Mus musculus (genes given as human orthologs)
Database: ChEA3, literature ChIP-seq library
Content: genes bound by the factor in one published ChIP-seq study

Putative targets (701):
AARSD1, ABCD2, ACP6, ACRBP, ACSF3, ACSM3, ACTG2, ACTR6, ACYP1, ADAM1A, ADAMTS10, ADAMTS4, ADGRF3, AKT3, ALDH7A1, ALOXE3, AMD1, AMER2, AMOTL2, AMPD3, AMT, ANGPTL3, ANK2, ANKRD33, ANKRD52,
ANKRD55, ANO6, ANP32E, ANXA6, AP3B1, AP4S1, APBB1IP, APOF, APP, APTX, ARG1, ARHGAP18, ARHGEF11, ARHGEF28, ARIH2, ARL15, ARPC2, ASAP1, ASB2, ASB4, ASPG, ASRGL1, ATCAY, ATG16L1, ATOH1,
ATP13A3, ATP1A2, ATP5IF1, ATP5PO, ATP6V0D2, ATP6V1C1, ATP6V1G3, ATP8B4, AXIN1, B3GNT2, B4GALNT3, BANF2, BAP1, BATF3, BAZ2A, BAZ2B, BCAT1, BHLHE41, BIN1, BLTP3B, BNC1, BRD2, BRD3, BTBD2, BTC,
BYSL, C1QL1, C4B, CACNA1S, CANT1, CAPZA2, CARD10, CAVIN1, CBL, CBR1, CCDC28B, CCDC6, CCDC80, CCL2, CCL3, CCL8, CCN2, CCNB2, CCNI, CCR2, CCR3, CCT8, CD244, CD300LB, CD44,
CD47, CD6, CD69, CD9, CDC42, CDC42BPG, CDC6, CDH3, CDKN1A, CDKN2D, CDO1, CEP170, CEP295NL, CFLAR, CHCHD6, CHPT1, CHRNE, CHST3, CIBAR2, CIMAP1C, CIMIP2B, CLDN15, CLEC10A, CLEC2D, CLEC4D,
CNIH4, CNN2, COIL, COL11A2, COL4A5, COQ8A, CORO2A, CORO6, CPEB3, CPT1A, CRADD, CRH, CRYGD, CSF2RBP1, CSNK1G2, CTNNBIP1, CTNND1, CTU2, CXCR4, CXCR6, CYB561, CYCS, CYGB, CYP1B1, CYTH3,
CYTH4, CYTIP, DAO, DAPK1, DCAKD, DCTN6, DDHD1, DENND2A, DGAT1, DGKZ, DHRS3, DHRS7B, DIPK1B, DIRAS2, DMP1, DNAAF5, DNAH1, DNAJC15, DNAJC7, DNMT3A, DOCK8, DOK1, DPPA3, DSE, DTNBP1,
DTX4, DUSP15, DUSP6, DYRK3, ECHDC2, EDEM1, EEF1A1, EEPD1, EHD1, EID3, EIF2AK4, EIF2B2, EIF3B, EIF5A, ELK3, ELMOD2, EML5, EMP1, ENPP5, ENTPD6, EPAS1, EPCAM, ERN1, ESRRA, ETFA,
EXTL2, FABP5, FABP9, FAM169BP, FANCE, FBF1, FBH1, FBXL14, FBXO22, FBXO4, FCRLA, FEM1C, FGD4, FGF7, FKBP6, FLACC1, FLYWCH1, FMNL2, FMNL3, FNBP1, FNIP1, FOS, FXN, FYB1, GABBR2,
GALNT6, GARIN4, GARS1, GAS2L3, GBGT1, GCC2, GCNT1, GCNT2, GDAP1L1, GET4, GGA1, GGA3, GGTA1P, GJA10, GJC2, GLDC, GLIPR1L2, GMCL1, GMEB1, GMNN, GNA12, GNA13, GP5, GP9, GPR137C,
GPR155, GPRC5C, GRAP2, GRB2, GRHL1, GRIFIN, GRM4, GSAP, GSDMA, GSDMD, GSTO1, HAUS8, HDC, HELB, HERC1, HIVEP2, HIVEP3, HM13, HMG20A, HMGCS2, HPCAL1, HPGDS, HRH4, HSD17B2, HSPA13,
ICE2, ID2, IFIH1, IFNAR2, IFNB1, IFT22, IKBKE, IL10RA, IL17RE, INSC, INSIG1, INTS10, IP6K3, IRAG1, IRS2, ITGB5, ITLN1, ITSN1, JMJD1C, JUN, KARS1, KCNA2, KCNG3, KGD4, KIF23,
KIF27, KLF10, KLF6, KLF7, KLHDC1, KLHDC8A, KLHDC9, KLHL27, KNG1, KRT80, LCP1, LCP2, LENG9, LGI2, LILRB3, LIPA, LIPC, LIX1, LMNB2, LPAR3, LPAR5, LPCAT3, LPXN, LRCH1, LRP1,
LRP4, LRRC8C, LRRK1, LTA4H, LY9, LYPD3, MACROH2A1, MADD, MAGI2, MAGOHB, MALAT1, MAML1, MAP3K14, MAP3K3, MAP3K5, MAP3K8, MAPKBP1, MBD6, MC1R, MED1, MED20, MED4, METRNL, METTL8, MGA,
MGAT1, MGAT5, MGST1, MIF4GD, MIR103A2, MIR142, MIR598, MIR874, MKKS, MLLT1, MORN4, MPHOSPH9, MPZL1, MRC1, MRPL4, MRTFB, MS4A2, MSH6, MST1, MSTO1, MTDH, MTHFD1L, MTHFSD, MTPAP, MTPN,
MTUS2, MUSTN1, MXI1, MYADM, MYH9, MYLIP, MYO18A, N4BP2, NAA30, NAF1, NAV1, NBR1, NDST1, NDUFB3, NDUFB9, NECAP1, NENF, NEUROD2, NEUROG1, NHERF1, NIBAN1, NME1, NOD1, NOD2, NOTCH1,
NPAS4, NPY, NRBF2, NSMCE1, NTNG1, NUCLEOLIN, NUDT15, NUFIP1, NUP58, NVL, OCLN, OLIG2, ONECUT1, OPLAH, OPRL1, OTUD3, OTUD7B, OXSR1, PACRG, PALM, PAN3, PAPSS1, PARM1, PARVB, PATL1,
PDIA2, PDIA5, PDIA6, PDPK1, PDRG1, PECAM1, PEDS1, PELP1, PFKM, PGF, PGM1, PGM2L1, PGM5, PHGDH, PHLDA1, PIAS1, PICALM, PIGM, PIGX, PIK3C2B, PIK3CD, PIK3R5, PIK3R6, PIM3, PKDCC,
PLA2G3, PLCXD2, PLEKHM3, PLEKHO1, PLEKHO2, PLOD1, PLPP1, PLPP7, PLRG1, PLXNA1, PM20D1, PML, PNPT1, PODXL2, POLA2, POLD4, POLR1A, POLR3GL, POM121L2, POMT1, PPIL4, PPP2R3C, PREX1, PRKCE, PRKCH,
PRND, PRR15L, PSEN2, PSMB4, PSMB6, PTBP3, PTGR2, PTPN2, PTRH2, PVT1, PYGB, QTGAL, RAB17, RAB19, RAB20, RAB21, RAB33B, RAB37, RAB8B, RAD21, RANBP6, RAPGEF1, RAPSN, RARS2, RASGEF1B,
RASSF2, RASSF5, RASSF8, RBM46, RBP7, RCC1, RCSD1, RERE, RETN, RFLNA, RGL1, RGS1, RGS13, RGS8, RHOT1, RIMS3, RIMS4, RND1, RNF114, RNF135, RNF144B, RNF180, RNF24, ROBO1, ROCK2,
RPAP3, RPL6, RPLP1, RPRD1B, RPS6KL1, RRAGA, RTP3, S100A16, SACK1F, SACS, SART3, SCAMP1, SCAND1, SCPEP1, SCYL2, SDCBP, SEC24C, SELE, SEMA3F, SENP2, SENP5, SERPINB7, SGK1, SH2D3C, SH3TC1,
SHB, SHC4, SIGLEC1, SIN3B, SIRAL1, SLA, SLAMF9, SLC15A3, SLC16A10, SLC16A11, SLC20A1, SLC22A3, SLC23A2, SLC25A28, SLC25A51, SLC28A2, SLC29A4, SLC30A2, SLC39A10, SLC39A7, SLC49A4, SLC4A1AP, SLC9A3, SNX10, SNX22,
SNX5, SNX6, SOCS3, SOCS6, SOCS7, SOD1, SOS1, SOST, SOWAHC, SPAG4, SPATA22, SPG21, SPG7, SPIC, SRD5A2, SRF, SRSF3, SSTR4, ST7L, STAT5B, STK10, STK38, STMN1, STRA8, SUN1,
SUPT6H, SUSD1, TAAR9, TAF5L, TAFA3, TATDN2, TBC1D1, TBC1D22A, TBL1XR1, TBXAS1, TC2N, TDRD7, TEKT3, TEKT5, TESMIN, TGFBR1, TGFBR2, THUMPD1, TICAM2, TLE5, TMA7, TMBIM6, TMCC1, TMEM115, TMEM120A,
TMEM121B, TMEM126B, TMEM130, TMEM140, TMEM183A, TMEM201, TMEM218, TMEM231, TMEM39B, TMEM68, TMEM72, TMEM86B, TMPRSS7, TMX4, TNFAIP3, TNFSF4, TNIP1, TNIP3, TNNC1, TOMM20, TRAIP, TREX2, TRIP11, TSFM, TTC3,
TTLL9, TTYH1, TUBA1C, TXN2, UBASH3B, UBE2G2, UBE2V1, UBIAD1, UBTD1, UCK2, UCN2, UCP1, UGGT2, UHMK1, UNC13B, USP18, USP49, USP6NL, VAV2, VIM, VMP1, VPS26C, VPS54, VWF, WASL,
WDFY3, WDR47, WDR59, WDR91, WDSUB1, WEE1, WFDC3, WNT11, WNT5B, XIRP1, XKR7, XPO5, XRCC3, XTBD1, YBX2, YBX3, YDJC, YWHAG, ZC3H15, ZFP37, ZFP90, ZMYND8, ZNF638, ZNRF4, ZSCAN10,
ZYG11A
